Disease: developmental and epileptic encephalopathy 90
Species: Caenorhabditis elegans
Database: Alliance of Genome Resources disease annotations
Description: A developmental and epileptic encephalopathy characterized by onset of refractory seizures in the first days or months of life that has material basis in hemizygous or heterozygous mutation in the FGF13 gene on chromosome Xq26.
Identifier: DOID:0070381
Synonyms: DEE90
Parent terms: is a early infantile epileptic encephalopathy; is a X-linked monogenic disease; is a developmental and epileptic encephalopathy
Evidence codes: IEA electronic annotation

Associated genes (1):
- let-756 (Protein let-756): implicated via orthology, IEA based on FGF13 (Hsa)
